CAMKK2 (Homo sapiens): relations recorded in curated interaction databases

CAMKK2 interacts with ALOX5 (IntAct/BioGRID) [PMID 28514442, 33961781]; APP (BioGRID) [PMID 21244100, 21832049]; ATG4B (IntAct/BioGRID) [PMID 20562859]; ATG7 (BioGRID) [PMID 33961781]; ATP2B4 (IntAct/BioGRID) [PMID 32707033]; C6orf141 (IntAct/BioGRID) [PMID 28514442, 33961781]; CALM1 (BioGRID/HPRD) [PMID 11395482, 20562859, 33961781, 35271311]; CALM2 (IntAct/BioGRID/HPRD) [PMID 11395482, 20562859, 33961781, 35271311]; CALM3 (BioGRID/HPRD) [PMID 11395482, 20562859, 33961781, 35271311]; CAMK1 (BioGRID/HPRD) [PMID 10187789, 11395482]; CAMK4 (IntAct/BioGRID/HPRD) [PMID 11395482, 32707033]; CDC37 (BioGRID) [PMID 33961781]; CDCA8 (BioGRID) [PMID 36736316]; CEP63 (IntAct/BioGRID) [PMID 17043677, 31413325]; CRYAA (BioGRID) [PMID 24453475]; DNAI2 (BioGRID) [PMID 33961781]; DNAJC7 (BioGRID) [PMID 33957083]; DUSP16 (BioGRID) [PMID 33961781]; DYRK1A (BioGRID) [PMID 31024071]; EEF1AKMT3 (BioGRID) [PMID 33961781]; ESYT2 (IntAct/BioGRID) [PMID 20562859]; FANCI (IntAct/BioGRID) [PMID 20562859]; FEZF1 (IntAct/BioGRID) [PMID 32707033]; FILIP1 (BioGRID) [PMID 33961781]; FKBP5 (BioGRID) [PMID 33961781, 35271311].
CAMKK2 interacts with FLNA (IntAct/BioGRID) [PMID 20562859]; FLNC (IntAct/BioGRID) [PMID 20562859]; GCHFR (IntAct/BioGRID) [PMID 28514442, 33961781]; GCN1 (IntAct/BioGRID) [PMID 20562859]; GMNN (BioGRID) [PMID 36736316]; HINT1 (IntAct/BioGRID) [PMID 32707033, 33961781]; HSP90AA1 (BioGRID) [PMID 22939624]; HSP90AB1 (IntAct) [PMID 22939624]; HSPA4L (BioGRID) [PMID 36736316]; INF2 (BioGRID) [PMID 33961781]; INSYN2A (IntAct/BioGRID) [PMID 28514442, 33961781]; IQGAP2 (IntAct/BioGRID) [PMID 20562859]; IRAK1 (BioGRID) [PMID 20562859]; IREB2 (BioGRID) [PMID 33961781]; MAPK14 (IntAct/BioGRID) [PMID 20562859, 26186194, 28514442, 33961781]; MLYCD (IntAct/BioGRID) [PMID 32707033]; MYL4 (BioGRID) [PMID 33961781]; NEDD4 (BioGRID) [PMID 19953087]; NPAS1 (BioGRID) [PMID 33961781]; OBSL1 (IntAct/BioGRID) [PMID 20562859, 31343991, 32707033, 33961781]; PARK7 (BioGRID) [PMID 31232473]; PKM (IntAct) [PMID 24606918]; PRKAA1 (BioGRID) [PMID 31995728]; PRKAA2 (IntAct/BioGRID) [PMID 20562859, 33961781]; PRKAB1 (BioGRID) [PMID 33961781].
CAMKK2 interacts with PRKACA (BioGRID) [PMID 10187789]; PRKAG1 (IntAct/BioGRID) [PMID 20562859, 33961781]; PRKDC (IntAct/BioGRID) [PMID 20562859]; QKI (BioGRID) [PMID 33961781]; SFN (BioGRID) [PMID 33961781]; SGK1 (BioGRID) [PMID 12628440]; SLC25A1 (IntAct/BioGRID) [PMID 32707033]; SLC25A11 (BioGRID) [PMID 20562859]; SMC1A (IntAct/BioGRID) [PMID 20562859]; SMC3 (IntAct/BioGRID) [PMID 20562859]; THAP11 (BioGRID) [PMID 33961781]; TRIM25 (BioGRID) [PMID 29117863]; UBXN6 (BioGRID) [PMID 33961781]; VIM (IntAct/BioGRID) [PMID 30021884]; XPOT (IntAct/BioGRID) [PMID 20562859]; YTHDF3 (IntAct/BioGRID) [PMID 32707033]; ZBTB33 (BioGRID) [PMID 33961781].